Organism: Homo sapiens
Source: Harmonizome dataset PFOCR Pathway Figure Associations 2023
Set type: pathway

Genes (7):
TLR4, TLR7, IFNG, IL4R, CSF1R, TLR1, STAT1

Gene list: PMC1431720__F7
Cytokine release in RAW 264.7 macrophages (Pathway Figure Optical Character Recognition, )
Study: PMC1431720
Link: https://pfocr.wikipathways.org/figures/PMC1431720__F7.html
